mRNA cis splicing, via spliceosome
Xenopus laevis, Gene Ontology annotations

The joining together, after removal of an intervening sequence composed of one or more introns, of two segments of the same RNA molecule via spliceosomal catalysis to produce an mRNA composed only of exon sequences that all came from the same primary transcript.

Identifier: GO:0045292
Synonyms: nuclear mRNA cis splicing, via spliceosome
Parent terms: is a mRNA splicing, via spliceosome
Child terms with annotated genes: mRNA 5'-splice site recognition (1)
Aspect: biological process
Evidence codes: IEA electronic annotation; ISS sequence or structural similarity

Genes annotated directly (3):
- ncbp2.L (nuclear cap binding protein subunit 2 L homeolog): acts upstream of or within, IEA; ISS
- rbm22.S (RNA binding motif protein 22 S homeolog): acts upstream of or within, ISS
- sde2.S (SDE2 telomere maintenance homolog (S. pombe) S homeolog): acts upstream of or within, ISS

Genes annotated directly: acts upstream of or within, IEA (9):
prp4k.L, prp4k.S, prpf40a.L, prpf40a.S, prpf40b.L, prpf40b.S, rbm17.L, sf3a1.L, sf3a1.S

Further genes annotated to more specific terms (1):
- snrpc.S (small nuclear ribonucleoprotein polypeptide C S homeolog)
